GO term: heat shock protein binding
Species: Macaca mulatta
Database: Gene Ontology annotations
Description: Binding to a heat shock protein, a protein synthesized or activated in response to heat shock.
Identifier: GO:0031072
Parent terms: is a protein binding
Child terms with annotated genes: Hsp70 protein binding (41); Hsp27 protein binding (1); Hsp90 protein binding (35)
Aspect: molecular function
Evidence codes: IBA biological aspect of ancestor; IEA electronic annotation

Genes annotated directly (1):
- DNAJC9 (DnaJ heat shock protein family (Hsp40) member C9): enables, IEA; IBA

Genes annotated directly: enables, IEA (32):
DNAJA3 ITGB2 SSUH2 FAF1 APOA2 APOA1 BCOR HTT DNAJA1 LIMK1 HSP90AB1 FKBP5 CAMKMT NMI GPR37 LMAN2 METTL22 ETFBKMT METTL21C ITGAM METTL18 DNAJA2 HSF1 TPR SPN
DNAJA4 FKBP4 DNAJB6 PRKN PACRG METTL23 ZFP36

Genes annotated directly: enables, IBA; IEA (5):
A0A5F7ZUX8, CDC37, HSPA8, TOMM34, HSPA1L

Genes annotated directly: enables, IBA (7):
- CDC37L1 (cell division cycle 37 like 1, HSP90 cochaperone)
- HSPA13 (heat shock protein family A (Hsp70) member 13)
- HSPA14 (heat shock protein family A (Hsp70) member 14)
- HSPA5 (heat shock protein family A (Hsp70) member 5)
- HSPA9 (heat shock protein family A (Hsp70) member 9)
- LOC709412 (heat shock cognate 71 kDa protein-like)
- LOC720054 (heat shock 70 kDa protein 1A)

Further genes annotated to more specific terms (55):
A0A1D5QRA2, A0A1D5R137, A0A5F7ZNA4, AHR, AHSA1, BAG6, BMAL1, CDK1, CDK5, CHORDC1, CITED1, CYP1A1, CYP2E1, DNAJB1, DNAJB12, DNAJB14, DNAJB2, DNAJB7, DNAJB9, DNAJC10, DNAJC18, DNAJC2, DNLZ, ERN1, FICD,
FKBP6, GMEB1, HDAC6, HIF1A, HIKESHI, KPNB1, LOC678688, MVD, NOD2, NPAS2, NR3C1, NUP62, PGLYRP1, PPEF2, PPP5C, PTGES3, RNF207, RPS3, SACS, SLC12A2, SNCA, ST13, STIP1, TELO2, TSC1,
TSC2, TTC4, UNC45A, UNC45B, USP19
